Organism: Gallus gallus
Source: Gene Ontology annotations
Aspect: biological process
Evidence codes: ISS sequence or structural similarity

Genes annotated directly (1):
- TGFB1 (transforming growth factor beta 1): involved in, ISS

GO term: positive regulation of microglia differentiation
Any process that activates, maintains or increases the frequency, rate or extent of microglia differentiation, the process in which a relatively unspecialized cell acquires specialized features of a microglial cell.
Identifier: GO:0014008
Synonyms: positive regulation of microglial cell differentiation; up regulation of microglia differentiation; up-regulation of microglia differentiation; upregulation of microglia differentiation
Parent terms: is a regulation of microglia differentiation; is a positive regulation of macrophage differentiation; is a positive regulation of glial cell differentiation
Regulates: positively regulates microglia differentiation
